Organism: Homo sapiens
Source: Harmonizome dataset CCLE Cell Line Gene Expression Profiles
Set type: cell line
Association: gene-cell line associations by differential expression of gene across cell lines
Measurement: gene expression by microarray

High expression (628):
IGLV3-1, DDX54, BEST3, NACA2, MCRS1, TIMELESS, TRA2B, PHKA1-AS1, SLC9C2, ZBTB48, LAS1L, CPSF6, LOC100128751, PYM1, AAAS, LOC285889, DHX9, GPR18, H3C11, MTMR1, NKRF, FCRLA, CECR3, PCBP2, SMARCD1,
TIMM8A, KICS2, TCL1B, PAN2, EPM2A, CD79B, SCAF11, KIF2B, VSX1, HRK, AFF3, LAMP5, SRSF2, EXOSC5, OR11A1, CCDC112, ASB12, LARP4, IRAK4, ZNF672, ATF7, HAUS5, ZDHHC17, NACA4P, FSAF1,
LOC100507513, BTK, IGLV3-10, DDX23, RBM12, TWNK, UMODL1, C11orf16, MDM4, AP3B1, PYCR2, NUCKS1, OR10A4, ESPL1, LOC728743, NCKAP1L, URB2, TRMT2B, RNF41, DTX1, LOC374443, RUBCNL, ARID2, ACP1, NAP1L1,
PLEKHA2, ATP5MC2, DTL, GPR146, ADAM32, ZBTB39, SMC1A, ATF1, LLPH, POLR2A, CBX2, SPRING1, ZBTB33, SRSF3, FGF17, LOC100505870, NACA, GH1, MCMBP, ZNF527, IGLV3-25, MYBL2, TRABD, MATR3, CDHR3,
TAS1R1, PRDM5, AFM, SFXN2, KANSL2, EXO1, ZNF417, GTF2I, RIPOR2, SRRT, ITGB1BP2, HELB, FBXW4P1, TTC7A, ZNF207, PHF8, IKZF5, TARBP2, TREX2, RSKR, CCDC191, WDR88, GPR75, IGKV4-1, GRIN3B,
SCAF4, IGLV3-19, GPATCH11, ZNF678, YAF2, RBM34, ZNF507, TAPT1, KIR2DL1, TAF1A, CCT8L2, NRF1, SNORD104, UPF3A, CRYBA4, SCN10A, MSH2, OPALIN, GXYLT1, SPIB, METTL13, TRAV10, ILF2, ABHD15, DISP3,
LOC100505784, NONO, ARHGAP33, NIBAN3, NUP107, HNRNPU, PLCL2, PPP2R3B, SMARCC2, SMCR5, IDI2, RBM14, IGHE, TBK1, LOC441179, BAHCC1, ZNF740, YEATS4, NUP133, LIG3, MCM7, INTS7, CLK2, HTR3C, SRSF1,
CAND1, U2AF1, CCT2, OPN5, NLRP8, ACSF3, SFRP5, HNRNPC, RPAP3, CENPF, HYDIN, PAXBP1, AKT2, BACH2, ATXN7L3, LMBR1L, IGLV5-45, CNOT2, ZNF146, CWF19L1, GRK1, PLEKHA8P1, E2F2, ABT1, LYZL6,
HLA-DRA, SH3GL1P2, CHRNB3, ZNF92, MIS18A, WDCP, C12orf42, COQ10A, RFC3, ZNF385B, MORC2, DBIL5P2, RPRML, PMF1, OR8G2P, RACGAP1, ZNHIT3, TRHR, RALY, RIOK2, SRSF10, HNRNPDL, ZCRB1, DRC5, KIF11,
MRO, EIF4A3, LOC100652999, STAG2, PPHLN1, EZH2, CCKAR, MSH6, ZC3H10, GABPA, BUB1, ZNF567, CHAMP1, NSMCE1, NSL1, ANGEL2, PITPNM2, EHMT2, TNR, MYLK3, PIK3AP1, CPNE2, RPGRIP1, ZNF607, GPR52,
LINC00163, USP49, PRPS1, FAM120C, BMP3, AURKB, H3-4, C5orf47, KLK4, DAZAP2, RCSD1, PRPF3, DGKA, CD79A, WDR62, COX14, LEMD3, MORC2-AS1, NEMP1, UBE2G1, LDB3, DDX5, ATG101, RMND5A, MIR3682,
KCNJ12, MEX3C, CERS5, CCDC63, CYP11B1, ORC6, ZKSCAN8, SENP1, IGLL1, CCDC167, POLH, HSF5, DTNBP1, ASB8, TFCP2, CECR2, DDX11, SRSF7, GMFG, MIR17HG, SNRPC, PDE6G, UBTF, MCM8, SLC38A1,
R3HCC1L, RHOH, KIAA0040, TEPSIN, MAP3K19, TRIM27, DKC1, UFC1, ADAM2, GTSF1L, ZNF398, KLRF1, LSM14A, EXD1, HDIP1, TPH1, USP26, POLR2D, TMEM131L, PRL, CRACR2A, HNRNPUL1, ZNF669, ARHGAP24, SNRPB,
MED20, UTP14A, UPRT, IGLV4-60, BMP7, TEKT1, FAIM, DCST1, DAPL1, BRCA1, CXCR4, PSPC1, SYNCRIP, CHML, NXPE1, SNRNP70, RAB3IP, ATP13A5, ARPP21, IGLV2-14, VPREB1, SNRPA, RMI1, TFDP3, PLA2G2F,
SARNP, GEN1, RBMX, TAF5L, IRAG2, C1orf35, ERCC6L, LDHC, GRIK1, TLE5, MEPCE, CSMD1, SASH3, TCF3, KCNA5, ADAM1A, CELA3B, UTP25, PHYHD1, EDRF1, GPR22, AATF, DYRK1B, HEY2, TATDN3,
PROKR2, ABHD18, RPP30, RAG1, EXOSC1, LOC442028, MKI67, HEATR5B, TSR2, PHACTR1, NFYA, SSBP2, TTC21A, PRDM15, GNL3L, RBM20, UPF3B, SEPHS1, PNPLA5, CCDC54, TSFM, PRP4K, RCC2, SETD4, GDF11,
NXNL2, HTR1E, LY6G5B, PAPOLG, BCL7A, TRAV24, IGLV4-3, INSL6, WDR6, POLR2I, ZNF420, DRC8, RBM38, ADARB2-AS1, ZNF221, ADGRG7, CIP2A, LINC01553, TSPEAR, THOC2, GRM1, OR2S2, ADAM29, LY6G6E, LOC100128361,
H2BC14, H3C7, LOC283038, C4orf54, PLD4, ZBTB18, KLHL12, HNRNPM, HEATR1, PFDN5, FBL, TAAR3P, RANBP3L, IGKV1D-8, GAB1, CTAGE1, LOC100129620, UBQLN3, MTNAP1, SAXO6, DDX42, LOC653739, SEPTIN6, GRIN2C, ELF2,
PTBP2, DNASE1L3, NFYB, UTP6, FIMP1, SLC35E3, SETDB1, TBCB, CCT3, CACYBP, MARCHF9, DPY19L3, PRKCG, TAS2R50, MIR600HG, LOC100505716, TCL1A, TADA1, LOC100506175, ATP23, EIF1AY, QRSL1, OR5J2, BCL2L11, NOM1,
PARP1, CNR1, SHMT2, KLHL11, PLG, ITGAE, ZSCAN12, THRSP, VPREB3, TRPV5, SYK, AUTS2, ANGPTL3, OMD, BLOC1S1, PABIR2, ZNF107, MAPRE1, SMCP, IKZF2, LOC574538, GTSF1, SMC6, CCDC97, GLRA3,
LOC285627, TPR, KNCN, MRM1, RXYLT1, R3HDML, SUZ12, RFX5, HLA-DOA, LOC100652911, CCDC69, NT5C2, PRDM14, SDE2, CSRP2, ZNF212, ZNF85, LOC283856, PLA2G2D, PDCD11, MEF2D, SH2D3C, NLRC4, PTBP1, TRAV20,
CD72, TRMT6, KRT71, MTR, APEX2, TMCC2, PPP1R8, KLHL21, CLEC4C, SHANK1, BEND3, PPP1R15B, LOC100505515, MROH2B, STK38, C3orf38, OR2M4, ING1, TLR8, ELL, HUS1B, SIT1, ARHGAP19, SSH2, PLA2G2E,
NFX1, ORAI2, ADAM7, FKBP5, NUF2, XPNPEP2, ZNF569, STX7, RPIA, DCAF8, PA2G4, HEPACAM, BRIP1, TSHR, APOC3, BRCC3, NVL, ZIM3, HIP1R, DIPK2B, FAM53B, BLMH, GCM1, AHCTF1, UBE2T,
KMO, HLA-DPA1, CST11, THUMPD2, WASF1, CCT8, BTG2, CYP46A1, MX2, CUTC, TACC3, NOLC1, PGBD1, KDM5C, ALG6, WDR4, VPS25, NPY2R, KLRA1P, RBM48, HMGB1, UCHL5, WNT16, ADARB1, SMNDC1,
TFB2M, LOC729164, MYG1, CAV3, IFNLR1, RBM15, NARF, PEX5L-AS2, SAFB, PCNP, PHF6, SP1, GCM2, TRBC2, ASMT, CYP2C8, HTR5A, LOC644135, HAUS7, OGN, ADGRE3, DYRK2, TMTC4, BCDIN3D, C2CD5,
FUS, LINC01549, CLEC2D

Low expression (156):
ZBTB5, CKLF, YIPF5, CBY1, IRF2BPL, PRDX5, GRHPR, HCCAT5, TMEM184B, ATP2C1, PRKD2, MAFF, FAAP20, CMTM4, KDELR1, PIMREG, CREBL2, MAN1B1, RAB18, TBC1D8, LYSMD2, DEXI, SLC7A11, SPRED2, ATL3,
SLC31A1, LMAN2L, MGAT4B, SKI, YIF1A, B9D1, IQGAP3, PIGV, RPN1, ACBD5, SLC39A13, RRAS, FBXO36, PAEP, NCKAP1, KRTAP3-3, MBOAT7, RHD, NQO2, RER1, RIC8B, VASP, RTL6, DGKB, TFE3,
P3H4, PLOD3, LOC100127974, CISD3, SPATA2L, ARHGAP12, NFAT5, KDELR2, EIF2AK4, CR2, GPR107, C1orf174, SIGMAR1, ZNF674, TPRG1L, TSPAN17, CCDC24, KCTD21, SDSL, DHCR7, TMEM59, PTDSS2, PCDHB12, STAM, RTN3,
DST, ZNF286A, PPFIBP1, TTC38, JOSD1, STUB1, DVL1, ANO10, TMX2, CRYL1, ATP13A2, LAPTM4B, MACROD1, SUMF1, KLF10, HOOK2, DUSP16, CRY1, RNF11, SYNJ2BP, VPS26A, DNAH14, PLSCR1, PTGR2, SIL1,
RALB, MAPKAPK2, STARD3NL, CTTNBP2NL, AVL9, SH3RF1, SLC22A5, RNF149, MTMR11, MAP4, KIF5B, JUN, HARS2, PCED1A, DNASE2, WDR35, RAB11FIP5, SPATA20, NDFIP1, MSI1, GOLGA1, TMEM185B, ERO1A, ATP6V0C, ZBTB4,
COL15A1, HACD1, UNC13B, NMT2, GRM8, ZNF264, SFXN3, INPP1, TMED10, DNAJC13, DHRS7B, NEK6, ARF4, TRIP10, ORAI1, CCNY, CPA6, PDXK, PIGM, PLOD1, TOM1L1, CTTN, CD151, GALNT11, ZMYND11,
AIG1, KIF3B, FOXJ2, TNFRSF1A, CST9L, SLC39A7

Gene list: JM1
disease: leukemia; lymphoma (Cell Line Ontology, CLO_0007030)
